# gastroparesis

Organism: Homo sapiens
Source: Rat Genome Database disease ontology annotations
Evidence codes: EXP inferred from experiment; IAGP association of genotype and phenotype

Chronic delayed gastric emptying. Gastroparesis may be caused by motor dysfunction or paralysis of STOMACH muscles or may be associated with other systemic diseases such as DIABETES MELLITUS.

Genes annotated directly (15):
- SELENON (selenoprotein N): IAGP from ClinVar PMID:12192640; IAGP from ClinVar PMID:17576681; IAGP from ClinVar PMID:25741868
- AFG2A (AAA ATPase AFG2A): IAGP from ClinVar PMID:25741868
- CRELD1 (CRELD disulfide isomerase 1): IAGP from ClinVar PMID:25741868
- EIF5A (eukaryotic translation initiation factor 5A): IAGP from ClinVar
- SLC12A2 (solute carrier family 12 member 2): IAGP from ClinVar PMID:25741868
- MECP2 (methyl-CpG binding protein 2): IAGP from ClinVar
- MPO (myeloperoxidase): IAGP from ClinVar PMID:15108282
- COL6A3 (collagen type VI alpha 3 chain): IAGP from ClinVar PMID:25741868
- EFEMP1 (EGF-like fibulin extracellular matrix protein 1): IAGP from ClinVar PMID:25741868
- TBCD (tubulin folding cofactor D): IAGP from ClinVar PMID:25741868
- MEGF10 (multiple EGF like domains 10): IAGP from ClinVar PMID:25741868
- PTPN11 (protein tyrosine phosphatase non-receptor type 11): IAGP from ClinVar PMID:25741868
- HMOX1 (heme oxygenase 1): EXP from CTD PMID:20378827
- NRG1 (neuregulin 1): EXP from CTD PMID:39689756
- GLYR1 (glyoxylate reductase 1 homolog): IAGP from ClinVar PMID:25741868

Further genes annotated to more specific terms (1):
NOS3

Identifier: DOID:11914
Synonyms: gastric atonia; gastric stasis; gastroparalysis; gastropareses; gastroparesis syndrome
Parent terms: is a functional gastric disease; is a stomach disease; is a Paralysis
Child terms with annotated genes: Diabetic Gastroparesis (1)
